GO term: mitotic DNA replication preinitiation complex assembly
Species: Bos taurus
Database: Gene Ontology annotations
Description: Any DNA replication preinitiation complex assembly that is involved in mitotic cell cycle.
Identifier: GO:1902977
Synonyms: DNA replication preinitiation complex formation involved in mitotic cell cycle; pre-IC complex assembly involved in mitotic cell cycle
Parent terms: is a DNA replication preinitiation complex assembly; is a mitotic cell cycle process; part of mitotic DNA replication
Aspect: biological process
Evidence codes: IBA biological aspect of ancestor

Genes annotated directly (1):
- CDC45 (cell division cycle 45): involved in, IBA
